NR2F2 (nuclear receptor subfamily 2 group F member 2)
Homo sapiens, ChEA3 tissue library, endocrine glands

Content: genes co-expressed with the factor in samples of this tissue

Co-expressed genes (300):
UNC13A, OLFM1, SLC6A17, FABP5, TMTC1, CXCL12, CDSN, BMP5, LHFPL4, TRIM43CP, ACTL6B, SNAP25, AKAIN1, IGLON5, EIF4E1B, ATP1A3, SCRT2, HMGCLL1, ENC1, PRB4, CDK5R2, RP11-314N2.2, CACNG7, CA10, SAMD14,
PTPRN, PTPRT, CCK, CYP26B1, PAX9, CEMIP, HTR1F, SCG3, ATP2B2, NPPB, CYP1A1, CTD-2105E13.6, NMNAT2, CHGA, ST8SIA5, DHRS2, ZNF503, AP3B2, LGI2, THSD7A, POPDC2, SCRT1, RNF213, PTHLH, MMP9,
SYT4, ETS2, EFEMP1, XKR7, SCAMP5, DIRAS1, EMILIN2, TRPV6, FMN2, PARP1, PLA2G3, ANKRD52, CPLX2, DAXX, CCDC92B, NUAK1, KCNH2, GPR42, PCDHA13, CAPN2, SYNPO, HAPLN2, ATP10D, GADD45A, CADM4,
AQP3, EFNB3, KCNA3, KIF3C, RAB6D, AC026369.1, STARD4, LRFN2, KIF26B, PCDHGB4, RALB, CRIM1, MBOAT7, IL4R, AC010731.4, NCKIPSD, PCDHA11, MAF, TMEM200C, HOXB2, KREMEN2, TCN1, SIGLEC5, LRRC4, PGM1,
CISD1, CH17-140K24.5, GUCY1B2, GBP3, FLRT3, FOXL2, INA, MGAT5, FAM171A1, MARCHF4, ITGB6, SPSB1, TEAD2, SLC35G1, SEMA7A, DNMBP, PRKCG, MAGEE1, FBXO2, CYFIP2, VASH2, TMEM273, GDAP1L1, EDN2, ALOX12B,
SREBF2, RAB11FIP5, MEGF8, KCND3, RP11-752G15.4, EFNB1, CDH23, CPLX1, TSHB, EZR, FILIP1L, PTGS1, RAP1GAP2, MAFB, BTG1, SHISAL1, DCLK3, TRPV2, DSG2, SLC4A2, TSSK5P, PAQR4, OLFM2, NCF2, IGLV11-55,
RAB6C, SLC35F6, SLC25A5, RP11-1223D19.5, GRP, RAB19, CHRNA4, MCC, DCAF7, PCDHGB2, PAX1, NDRG2, TPSD1, TRIM8, PRMT6, PTMS, FABP5P7, SPTBN4, ACE, COL6A6, SYN1, MAPRE3, ACTN4, ROR1, VMO1,
SLC31A2, SLC4A3, RIIAD1, CFB, PDE11A, LYNX1, NHSL3, AC138969.4, IPMK, GPR162, APLP1, MSX2, KIF13B, SYP, DACT1, CBX6, SCMH1, AC018892.9, BCAR1, APBA1, RAB17, PDLIM1, PABPC1L2B, CCDC184, CRIPTOP7,
SRRM3, PRLR, EEF1A2, LEPROT, LRRC4B, YPEL5, CLTB, PVALB, YAP1P1, GATA3, MAPT, CTD-2135J3.4, HS3ST4, RASAL1, NEFH, B4GALT6, SV2A, GNA12, ARHGEF37, SYK, PACS1, SYN2, C1QTNF6, PTGES, LRRC8A,
GNB1, TAF15, CYB5A, GDF3, NLGN4X, GAD1, PARD3B, COL26A1, NAPB, FAIM2, NXPE1, CLIP3, KCTD17, KIFBP, EPGN, MYO5A, FBXO41, AP1B1, S100A11, PNPLA6, CACNA1B, HSPB8, ATP5F1B, IPO8, PRRC2B,
YPEL2, AC079395.1, ITGB1P1, NF2, BCL2L2, ADGRB1, B4GALNT4, RP11-554D14.2, RELL2, TMEM74B, CHRNB2, C11orf91, CKMT1A, AL034550.1, NCAM2, ZNF664, SDHC, HCG4P3, LRRFIP1, PGRMC2, FAHD2B, CTC-281F24.5, CHDH, RP11-456N14.6, IGLVI-56,
HSFX1, KCNJ16, RIPOR1, NPHS1, BCORL1, TBX1, TNIP1, TNFSF10, PTPN23, KIF5A, AP2M1, LYPD6B, SRCAP, PEX5L, CCDC74B, TSFM, PDE4A, TARS3, FASN, ZDHHC14, SDHA, SOCS2, SEPTIN9, EML5, KANSL1L
